Organism: Homo sapiens
Source: Alliance of Genome Resources disease annotations
Evidence codes: IAGP association of genotype and phenotype

Associated genes (1):
- TCOF1 (treacle ribosome biogenesis factor 1): implicated, IAGP

Disease: Treacher Collins syndrome 1
A Treacher Collins syndrome that has material basis in heterozygous mutation in the 'treacle' gene (TCOF1) on chromosome 5q32.
Identifier: DOID:0080789
Synonyms: TCOF1-RELATED CONDITION; TCOF1-RELATED DISORDERS; TCS1
Parent terms: is a Treacher Collins syndrome
